CHRD (Homo sapiens): relations recorded in curated interaction databases

CHRD interacts with ABL1 (IntAct) [PMID 17474147]; ADAMTSL4 (IntAct/BioGRID) [PMID 32296183]; ADIPOQ (BioGRID) [PMID 33961781]; ATN1 (IntAct/BioGRID/HPRD) [PMID 16713569]; BGN (BIND) [PMID 15775969]; BMP1 (IntAct/DIP/BioGRID/HPRD) [PMID 10479448, 11260715, 19429706, 20043912]; BMP2 (HPRD) [PMID 15064755]; BMP4 (BIND) [PMID 15775969]; C1orf54 (BioGRID) [PMID 33961781]; CATSPER1 (IntAct/BioGRID) [PMID 25416956]; CD36 (BioGRID) [PMID 21988832]; CELA2B (BioGRID) [PMID 33961781]; CFC1 (BioGRID) [PMID 33961781]; CHRDL2 (IntAct/BioGRID) [PMID 32296183]; CRISP2 (BioGRID) [PMID 33961781]; CYSRT1 (IntAct/BioGRID) [PMID 32296183]; DNASE1L1 (BioGRID) [PMID 33961781]; EDN3 (BioGRID) [PMID 33961781]; ELSPBP1 (BioGRID) [PMID 33961781]; EPDR1 (BioGRID) [PMID 33961781]; EPHA7 (BioGRID) [PMID 33961781]; F2R (BioGRID) [PMID 21988832]; FIBIN (BioGRID) [PMID 33961781]; FMOD (BioGRID) [PMID 33961781]; FXR1 (IntAct/BioGRID) [PMID 21653829].
CHRD interacts with FXR2 (IntAct/BioGRID) [PMID 21653829]; GATA1 (IntAct/BioGRID) [PMID 32296183]; GGH (BioGRID) [PMID 33961781]; GRB2 (IntAct) [PMID 17474147]; HOXA1 (IntAct/BioGRID) [PMID 21653829, 25416956]; HRG (BioGRID) [PMID 21988832]; IL5RA (BioGRID) [PMID 33961781]; INCA1 (IntAct/BioGRID) [PMID 32296183]; KLK1 (BioGRID) [PMID 33961781]; KRT34 (IntAct/BioGRID) [PMID 32296183]; KRTAP1-1 (IntAct/BioGRID) [PMID 32296183]; KRTAP1-3 (IntAct/BioGRID) [PMID 32296183]; KRTAP10-1 (BioGRID) [PMID 25416956]; KRTAP10-3 (BioGRID) [PMID 25416956]; KRTAP10-5 (IntAct/BioGRID) [PMID 25416956]; KRTAP10-7 (IntAct/BioGRID) [PMID 25416956, 32296183]; KRTAP10-8 (IntAct/BioGRID) [PMID 25416956, 32296183]; KRTAP10-9 (IntAct/BioGRID) [PMID 25416956]; KRTAP12-1 (IntAct/BioGRID) [PMID 32296183]; KRTAP12-2 (IntAct/BioGRID) [PMID 32296183]; KRTAP12-3 (IntAct/BioGRID) [PMID 32296183]; KRTAP13-1 (BioGRID) [PMID 32296183]; KRTAP19-2 (IntAct/BioGRID) [PMID 32296183]; KRTAP19-5 (IntAct/BioGRID) [PMID 32296183]; KRTAP22-1 (BioGRID) [PMID 32296183].
CHRD interacts with KRTAP4-12 (IntAct/BioGRID) [PMID 32296183]; KRTAP4-2 (IntAct/BioGRID) [PMID 25416956, 32296183]; KRTAP5-9 (IntAct/BioGRID) [PMID 25416956, 32296183]; KRTAP6-3 (BioGRID) [PMID 32296183]; KRTAP9-2 (IntAct/BioGRID) [PMID 25416956]; KRTAP9-3 (IntAct/BioGRID) [PMID 32296183]; LCE1C (IntAct/BioGRID) [PMID 32296183]; LCE1F (IntAct/BioGRID) [PMID 32296183]; LCE5A (IntAct/BioGRID) [PMID 32296183]; LIN7A (IntAct/BioGRID) [PMID 32296183]; LY6H (BioGRID) [PMID 33961781]; LY86 (BioGRID) [PMID 33961781]; LYPD6B (BioGRID) [PMID 33961781]; LYZL1 (BioGRID) [PMID 33961781]; MEOX2 (IntAct/BioGRID) [PMID 25416956, 32296183]; MFAP4 (BioGRID) [PMID 33961781]; NBPF19 (BioGRID) [PMID 32296183]; NCK1 (IntAct) [PMID 17474147]; NOTCH2NLA (IntAct/BioGRID) [PMID 25416956, 32296183]; NOTCH2NLC (IntAct) [PMID 32296183]; NR0B2 (BioGRID) [PMID 21988832]; NR4A3 (IntAct/BioGRID) [PMID 32296183]; NUFIP2 (IntAct/BioGRID) [PMID 21653829]; OIT3 (BioGRID) [PMID 33961781]; OTX1 (IntAct/BioGRID) [PMID 25416956].
CHRD interacts with PDGFRA (BioGRID) [PMID 33961781]; PI15 (BioGRID) [PMID 33961781]; PLSCR1 (IntAct/BioGRID) [PMID 25416956]; POU4F2 (IntAct/BioGRID) [PMID 32296183]; PRG2 (BioGRID) [PMID 33961781]; PTCH1 (BioGRID) [PMID 33961781]; RGS17 (IntAct/BioGRID) [PMID 32296183]; RNF123 (BioGRID) [PMID 29676528]; SDF2L1 (BioGRID) [PMID 33961781]; SIRPD (BioGRID) [PMID 33961781]; SLC15A2 (IntAct/BioGRID) [PMID 32296183]; SLCO1A2 (BioGRID) [PMID 11260715]; SLURP1 (BioGRID) [PMID 33961781]; SMAD3 (IntAct/BioGRID) [PMID 21988832]; SPRY1 (IntAct/BioGRID) [PMID 32296183]; SPRY2 (IntAct/BioGRID) [PMID 25416956]; SPRY3 (IntAct/BioGRID) [PMID 32296183]; TLL1 (HPRD) [PMID 10479448]; TM2D3 (BioGRID) [PMID 33961781]; TRGV3 (BioGRID) [PMID 33961781]; TRIM42 (IntAct/BioGRID) [PMID 32296183]; TSPAN4 (IntAct/BioGRID) [PMID 32296183]; TWSG1 (BioGRID/HPRD) [PMID 11260715, 33961781].